Organism: Homo sapiens
Source: Enrichr library Enrichr Users Contributed Lists 2020
Set type: gene lists contributed by users
Resource: https://maayanlab.cloud/Enrichr

Genes (10):
- CES1 (carboxylesterase 1)
- CES1P1 (carboxylesterase 1 pseudogene 1)
- DYNC1I1 (dynein cytoplasmic 1 intermediate chain 1)
- DZIP3 (DAZ interacting zinc finger protein 3)
- FBLN1 (fibulin 1)
- KLHDC8B (kelch domain containing 8B)
- MERTK (MER proto-oncogene, tyrosine kinase)
- NINL (ninein like)
- PLIN2 (perilipin 2)
- PNPLA3 (patatin like domain 3, 1-acylglycerol-3-phosphate O-acyltransferase)

Gene list: GES21520
